Organism: Homo sapiens
Source: miEAA, miRPathDB GO Molecular function mature

microRNAs (26):
- hsa-let-7a-5p
- hsa-let-7b-5p
- hsa-miR-125b-5p
- hsa-miR-1277-5p
- hsa-miR-149-5p
- hsa-miR-16-5p
- hsa-miR-17-5p
- hsa-miR-18a-5p
- hsa-miR-190a-3p
- hsa-miR-193b-3p
- hsa-miR-208a-3p
- hsa-miR-208b-3p
- hsa-miR-222-3p
- hsa-miR-24-1-5p
- hsa-miR-24-2-5p
- hsa-miR-25-3p
- hsa-miR-26a-5p
- hsa-miR-410-3p
- hsa-miR-424-3p
- hsa-miR-484
- hsa-miR-548ad-3p
- hsa-miR-548c-3p
- hsa-miR-5689
- hsa-miR-92a-3p
- hsa-miR-92b-3p
- hsa-miR-93-3p

microRNA set: ribonucleoprotein complex binding
